GO term: snRNA import into nucleus
Species: Rattus norvegicus
Database: Gene Ontology annotations
Description: The directed movement of snRNA, small nuclear ribonucleic acid into the nucleus.
Identifier: GO:0061015
Parent terms: is a RNA import into nucleus; is a snRNA transport
Aspect: biological process
Evidence codes: IEA electronic annotation; ISO sequence orthology; ISS sequence or structural similarity

Genes annotated directly (2):
- Ran (RAN, member RAS oncogene family): involved in, ISS; ISO
- Snupn (snurportin 1): involved in, IEA
